Organism: Homo sapiens
Source: DSigDB
Evidence: ChEMBL activity

Targets (2):
- MAPT (microtubule associated protein tau): Potency 12589.3 nM
- NPSR1 (neuropeptide S receptor 1): Potency 12589.3 nM

Compound: Triclabendazole
